# Dectin-1 mediated noncanonical NF-kB signaling

Organism: Homo sapiens
Source: Harmonizome dataset Reactome Pathways 2024
Set type: pathway
Association: protein-pathway associations from curated pathways
Measurement: association by literature curation

Genes (49):
- PSMA2 (proteasome 20S subunit alpha 2)
- PSMD3 (proteasome 26S subunit, non-ATPase 3)
- PSMD1 (proteasome 26S subunit, non-ATPase 1)
- PSMC1 (proteasome 26S subunit, ATPase 1)
- SEM1 (SEM1 26S proteasome subunit)
- FBXW11 (F-box and WD repeat domain containing 11)
- PSMB1 (proteasome 20S subunit beta 1)
- SKP1 (S-phase kinase associated protein 1)
- PSMC3 (proteasome 26S subunit, ATPase 3)
- PSMA5 (proteasome 20S subunit alpha 5)
- PSMA6 (proteasome 20S subunit alpha 6)
- PSMD13 (proteasome 26S subunit, non-ATPase 13)
- PSMD11 (proteasome 26S subunit, non-ATPase 11)
- PSMB5 (proteasome 20S subunit beta 5)
- PSMA4 (proteasome 20S subunit alpha 4)
- PSMC5 (proteasome 26S subunit, ATPase 5)
- CHUK (component of inhibitor of nuclear factor kappa B kinase complex)
- PSMD8 (proteasome 26S subunit, non-ATPase 8)
- RELB (RELB proto-oncogene, NF-kB subunit)
- CCL22 (C-C motif chemokine ligand 22)
- PSMD12 (proteasome 26S subunit, non-ATPase 12)
- NFKB2 (nuclear factor kappa B subunit 2)
- UBE2M (ubiquitin conjugating enzyme E2 M)
- PSMB6 (proteasome 20S subunit beta 6)
- CUL1 (cullin 1)
- PSMD7 (proteasome 26S subunit, non-ATPase 7)
- ADRM1 (ADRM1 26S proteasome ubiquitin receptor)
- UBA3 (ubiquitin like modifier activating enzyme 3)
- PSMB3 (proteasome 20S subunit beta 3)
- PSMB7 (proteasome 20S subunit beta 7)
- UBA52 (ubiquitin A-52 residue ribosomal protein fusion product 1)
- UBB (ubiquitin B)
- PSMA3 (proteasome 20S subunit alpha 3)
- RELA (RELA proto-oncogene, NF-kB subunit)
- UBC (ubiquitin C)
- PSMD2 (proteasome 26S subunit ubiquitin receptor, non-ATPase 2)
- PSMC2 (proteasome 26S subunit, ATPase 2)
- PSMD6 (proteasome 26S subunit, non-ATPase 6)
- PSMA1 (proteasome 20S subunit alpha 1)
- PSMA7 (proteasome 20S subunit alpha 7)
- RPS27A (ribosomal protein S27a)
- PSMB2 (proteasome 20S subunit beta 2)
- MAP3K14 (mitogen-activated protein kinase kinase kinase 14)
- CCL17 (C-C motif chemokine ligand 17)
- PSMC6 (proteasome 26S subunit, ATPase 6)
- BTRC (beta-transducin repeat containing E3 ubiquitin protein ligase)
- PSMC4 (proteasome 26S subunit, ATPase 4)
- PSMD14 (proteasome 26S subunit, non-ATPase 14)
- PSMB4 (proteasome 20S subunit beta 4)

Link: https://reactome.org/PathwayBrowser/#/R-HSA-5607761
